Relations of Homo sapiens TMEM230 in MSigDB transcription factor motif sets, through Pathway Commons

TMEM230 has its expression controlled by ELK1; SP1.